GO term: asparagine transport
Species: Sus scrofa
Database: Gene Ontology annotations
Description: The directed movement of asparagine, alpha-aminosuccinamic acid, into, out of or within a cell, or between cells, by means of some agent such as a transporter or pore.
Identifier: GO:0006867
Parent terms: is a neutral amino acid transport; is a carboxylic acid transport; is a nitrogen compound transport
Aspect: biological process
Evidence codes: IBA biological aspect of ancestor; IEA electronic annotation

Genes annotated directly (4):
- SLC38A3 (solute carrier family 38 member 3): involved in, IBA
- SLC38A5 (solute carrier family 38 member 5): involved in, IEA
- SLC38A7 (solute carrier family 38 member 7): involved in, IEA
- SLC38A9 (solute carrier family 38 member 9): involved in, IEA
